# negative regulation of multicellular organismal process

Organism: Xenopus tropicalis
Source: Gene Ontology annotations
Aspect: biological process
Evidence codes: IEA electronic annotation

Any process that stops, prevents, or reduces the frequency, rate or extent of an organismal process, the processes pertinent to the function of an organism above the cellular level; includes the integrated processes of tissues and organs.

Genes annotated directly: acts upstream of or within, IEA (13):
arg2 cartpt dll1 kat8 LOC100492550 notch2 notch4 otud5 ovol2 ovol3 pten svep1 zfpm1

Further genes annotated to more specific terms (85):
spsb3, foxd3, loxl2, hes4, npvf, adgrb3, gpatch3, macir, axl, ptpn22, angptl7, serpine1, crhbp, ptger3, pag1, tmem178a, lgals9, cblb, vsir, sars1, LOC100489320, ulk2, gpr137b, tmx1, lgr4,
ptpn13, cptp, adgrb1, pdcd1lg2, cnmd, wwc3, prtg, inpp5d, adgrb2, ulk1, extl3, serpinf1, pln, pros1, fbn1, usf3, ahsg, LOC105945375, cst7, tnfrsf14, bglap, plg, fbxw7, daam2, hhla2,
lgals9b, klkb1, fgl1b, thbs1, LOC100496873, krit1, rflna, cd86, ppp1r11, gltpd2, fgl1a, cd80, anxa5, thbs2, mkrn2, sdhaf2, tnfaip8l2, fgg, tnmd, n4bp1, kng1, tnfrsf21, fga, samsn1, lgals9c,
rflnb, notch3, lrpap1, LOC101731191, fgb, cpb2, ism1, bank1, serpine2, hes1

Identifier: GO:0051241
Synonyms: down regulation of multicellular organismal process; down-regulation of multicellular organismal process; downregulation of multicellular organismal process
Parent terms: is a negative regulation of biological process; is a regulation of multicellular organismal process
Regulates: negatively regulates multicellular organismal process
Child terms with annotated genes: negative regulation of cytokine production (13); negative regulation of epithelial to mesenchymal transition (3); negative regulation of lipoprotein particle clearance (1); negative regulation of ossification (3); negative regulation of nervous system process (1); negative regulation of gonadotropin secretion (1); negative regulation of tissue remodeling (2); negative regulation of keratinocyte differentiation (1); negative regulation of organ growth (1); negative regulation of muscle organ development (2); negative regulation of coagulation (14); negative regulation of cell activation (22); negative regulation of corticotropin secretion (1); negative regulation of nervous system development (8); negative regulation of digestive system process (1); negative regulation of cartilage development (2); negative regulation of vasculature development (13); negative regulation of stem cell population maintenance (1); negative regulation of bone development (1); negative regulation of blood circulation (1); negative regulation of hemopoiesis (5)
